coenzyme A biosynthesis
Saccharomyces cerevisiae, YeastCyc, ConsensusPathDB

Genes (6):
- CAB3 (phosphopantothenoylcysteine decarboxylase complex subunit CAB3)
- CAB4 (putative pantetheine-phosphate adenylyltransferase)
- VHS3 (phosphopantothenoylcysteine decarboxylase complex subunit VHS3)
- CAB2 (phosphopantothenate--cysteine ligase CAB2)
- CAB5 (putative dephospho-CoA kinase)
- SIS2 (phosphopantothenoylcysteine decarboxylase complex subunit SIS2)
